CLORGILINE
Homo sapiens, Probes & Drugs

Targets (27):
- MAPT (microtubule associated protein tau): biochemical pActivity 4.5
- CYP3A4 (cytochrome P450 family 3 subfamily A member 4): biochemical pActivity 4.6
- THPO (thrombopoietin): biochemical pActivity 5.4
- MAOA (monoamine oxidase A): inhibitor; biochemical pActivity 8.35; cellular pActivity 8.34
- SIGMAR1 (sigma receptor chaperone 1): biochemical pActivity 8.06
- HPGD (15-hydroxyprostaglandin dehydrogenase): biochemical pActivity 4.82
- LEF: biochemical pActivity 5.6
- MAOB (monoamine oxidase B): biochemical pActivity 4.96; cellular pActivity 5.08
- CYP2B1: biochemical pActivity 5.82
- NPC1 (NPC intracellular cholesterol transporter 1): biochemical pActivity 4.79
- ALDH1A1 (aldehyde dehydrogenase 1 family member A1): biochemical pActivity 5.15
- CHRM1 (cholinergic receptor muscarinic 1): biochemical pActivity 4.8
- CYP1A2 (cytochrome P450 family 1 subfamily A member 2): biochemical pActivity 6.5
- HTR2C (5-hydroxytryptamine receptor 2C): biochemical pActivity 6.0
- RAB9A (RAB9A, member RAS oncogene family): biochemical pActivity 4.69
- CYP2C19 (cytochrome P450 family 2 subfamily C member 19): biochemical pActivity 5.45
- KMT2A (lysine methyltransferase 2A): biochemical pActivity 4.85
- HIF1A (hypoxia inducible factor 1 subunit alpha): biochemical pActivity 4.6
- MAPK1 (mitogen-activated protein kinase 1): biochemical pActivity 4.4
- TMEM97 (transmembrane protein 97): biochemical pActivity 6.3
- RORC (RAR related orphan receptor C): biochemical pActivity 4.97
- CYP2D6 (cytochrome P450 family 2 subfamily D member 6 (gene/pseudogene)): biochemical pActivity 6.05
- KDM4E (lysine demethylase 4E): biochemical pActivity 4.4
- NFO: biochemical pActivity 5.25
- FTL (ferritin light chain): biochemical pActivity 4.4
- AMPC: biochemical pActivity 5.3
- TSHR (thyroid stimulating hormone receptor): biochemical pActivity 5.0
